Phenotype: anterior segment eye
Species: Danio rerio
Database: ZFIN single-gene phenotypes, by affected structure or process
Description: Anatomical cluster comprising the rostral portion of the eye;  the cornea, lens, iris, ciliary zone, anterior chamber, and annular ligament.
Identifier: ZFA:0005566
Parent terms: is a anatomical entity; is a anatomical cluster; part of eye
Child terms with annotated genes: lens (200); cornea (32); ciliary zone (3); iris (399); annular ligament (3); anterior chamber eye (5)
Aspect: zebrafish anatomy
Further genes annotated only to more specific terms: 585

Genes whose perturbation gives this phenotype (7):
- brs: (aqueous humor increased pressure) brs<b2/b2> (AB) ZDB-PUB-041130-5; (aqueous humor increased pressure) brs<b2/+> (AB) ZDB-PUB-041130-5
- crb2b (crumbs cell polarity complex component 2b): (dysplastic) crb2b<cbg16/cbg16> ZDB-PUB-200129-5
- foxc1a (forkhead box C1a): (lacks all parts of type anterior chamber eye) foxc1a<mw711/mw711> ZDB-PUB-200729-7
- gpatch3 (G-patch domain containing 3): (edematous) TU + MO1-gpatch3 ZDB-PUB-170412-5
- lrp2a (low density lipoprotein receptor-related protein 2a): (aqueous humor increased pressure) lrp2a<p5bnc/p5bnc> ZDB-PUB-110317-36; (aqueous humor increased pressure) lrp2a<mw1/mw1> ZDB-PUB-110317-36
- pax6b (paired box 6b): (mesenchymal cell morphology) pax6b<tq253a/tq253a> ZDB-PUB-150219-1; (morphology) pax6b<tq253a/tq253a> ZDB-PUB-150219-1; (hypoplastic) pax6b<tq253a/tq253a> ZDB-PUB-150219-1
- pitx2 (paired-like homeodomain 2): (cartilage tissue mislocalised) pitx2<mw709/mw709> ZDB-PUB-180306-7; (integument mislocalised) pitx2<mw709/mw709> ZDB-PUB-180306-7; (cell disorganized) WT + MO4-pitx2 ZDB-PUB-120207-8; 4 more
